Organism: Caenorhabditis elegans
Source: Alliance of Genome Resources curated wild-type expression (part 3 of 3)
Further genes annotated only to more specific terms: 340

Genes expressed here, continued:
- ife-2: (Nematoda Life Stage, in situ reporter) PMID:20530576
- hum-1: (Nematoda Life Stage, in situ reporter) PMID:15338614
- pqe-1: (Nematoda Life Stage, in situ reporter) PMID:15338614
- glb-16: (Nematoda Life Stage, in situ reporter) PMID:18844991
- bkip-1: (Nematoda Life Stage, in situ reporter) PMID:21148004
- alr-1: (Nematoda Life Stage, in situ reporter) PMID:17244357; (Nematoda Life Stage, in situ reporter) PMID:21177963
- ceh-6: (Nematoda Life Stage, in situ reporter) PMID:17244357
- vps-37: (Nematoda Life Stage, in situ reporter) PMID:15338614
- nas-39 (Zinc metalloproteinase nas-39): (Nematoda Life Stage, in situ reporter) PMID:15338614
- lig-4: (Nematoda Life Stage, in situ reporter) PMID:18284693
- dyf-3: (Nematoda Life Stage, in situ reporter) PMID:22683808; (Nematoda Life Stage, in situ reporter) PMID:15338614
- rpl-34: (Nematoda Life Stage, in situ reporter) PMID:15338614
- nhr-47: (Nematoda Life Stage, in situ reporter) PMID:17244357
- unc-43: (Nematoda Life Stage, in situ reporter) PMID:15338614
- sel-10 (F-box/WD repeat-containing protein sel-10): (Nematoda Life Stage, in situ reporter) PMID:17626846; (Nematoda Life Stage, in situ reporter) PMID:19528325
- calu-2: (Nematoda Life Stage, in situ reporter) PMID:18284693
- ins-4: (Nematoda Life Stage, in situ reporter) PMID:23539137; (Nematoda Life Stage, in situ reporter) PMID:11274053
- ampd-1: (Nematoda Life Stage, in situ reporter) PMID:15338614
- hpl-1: (Nematoda Life Stage, in situ reporter) PMID:16905130
- nhx-8: (Nematoda Life Stage, in situ reporter) PMID:15338614
- cnb-1: (Nematoda Life Stage, in situ reporter) PMID:15359118; (Nematoda Life Stage, in situ reporter) PMID:12221132; 1 more
- abts-1: (Nematoda Life Stage, in situ reporter) PMID:15338614; (Nematoda Life Stage, in situ reporter) PMID:21427702
- M60.6: (Nematoda Life Stage, in situ reporter) PMID:16480708
- rgs-1: (Nematoda Life Stage, in situ reporter) PMID:15338614
- mrp-2: (Nematoda Life Stage, in situ reporter) PMID:15338614
- C09F5.1: (Nematoda Life Stage, in situ reporter) PMID:29534049; (larva Ce, in situ reporter) PMID:29534049
- arrd-6: (Nematoda Life Stage, in situ reporter) PMID:11997343
- mgl-1 (G-protein coupled receptors family 3 profile domain-containing protein;putative metabotropic glutamate receptor mgl-1): (Nematoda Life Stage, in situ reporter) PMID:25869139
- sprr-2: (Nematoda Life Stage, in situ reporter) PMID:30779740
- nlp-20: (Nematoda Life Stage, in situ reporter) PMID:11717458
- rps-15A: (Nematoda Life Stage, in situ reporter) PMID:15338614
- rer-1: (larva Ce, in situ reporter) PMID:20226563; (adult Ce, in situ reporter) PMID:20226563; 1 more
- nlp-7: (Nematoda Life Stage, in situ reporter) PMID:10676452; (Nematoda Life Stage, in situ reporter) PMID:28384151
- kcc-1: (Nematoda Life Stage, in situ reporter) PMID:19675228
- ptr-5: (Nematoda Life Stage, in situ reporter) PMID:15338614
- rab-39: (Nematoda Life Stage, in situ reporter) PMID:24098140
- spp-10: (Nematoda Life Stage, in situ reporter) PMID:15338614
- Y75B8A.7: (Nematoda Life Stage, in situ reporter) PMID:15338614
- let-23: (Nematoda Life Stage, immunohistochemistry) PMID:17891142
- C50D2.2: (Nematoda Life Stage, in situ reporter) PMID:15338614
- mir-53 (ncRNA): (Nematoda Life Stage, in situ reporter) PMID:18981266
- E02D9.1: (Nematoda Life Stage, in situ reporter) PMID:15338614
- ZK643.5: (Nematoda Life Stage, in situ reporter) PMID:7581455
- F36D4.5: (Nematoda Life Stage, in situ reporter) PMID:15338614
- srab-12: (Nematoda Life Stage, in situ reporter) PMID:15338614
- fax-1: (Nematoda Life Stage, in situ reporter) PMID:15338614
- mec-2: (Nematoda Life Stage, expression assay) PMID:34875684; (Nematoda Life Stage, in situ reporter) PMID:15530389; 2 more
- F08B12.10: (Nematoda Life Stage, in situ reporter) PMID:24098140
- adah-1: (Nematoda Life Stage, in situ reporter) PMID:15338614
- pdhb-1: (Nematoda Life Stage, in situ reporter) PMID:15338614
- bbs-2: (Nematoda Life Stage, in situ reporter) PMID:22683808; (Nematoda Life Stage, in situ reporter) PMID:15338614
- dlc-1: (Nematoda Life Stage, in situ reporter) PMID:15338614
- tbb-4: (Nematoda Life Stage, in situ reporter) PMID:26291158
- F55C12.4: (Nematoda Life Stage, in situ reporter) PMID:17612406
- daf-1: (Nematoda Life Stage, in situ reporter) PMID:30266591; (Nematoda Life Stage, in situ reporter) PMID:10887089
- Y108G3AL.2: (Nematoda Life Stage, in situ reporter) PMID:15338614
- pat-4: (Nematoda Life Stage, in situ reporter) PMID:15338614
- stn-1: (Nematoda Life Stage, in situ reporter) PMID:15338614
- unc-77 (Sodium leak channel NALCN): (Nematoda Life Stage, in situ reporter) PMID:15338614; (Nematoda Life Stage, in situ reporter) PMID:17612406; 1 more
- egl-13: (Nematoda Life Stage, in situ reporter) PMID:23586691; (Nematoda Life Stage, in situ reporter) PMID:9834196
- srb-16: (Nematoda Life Stage, in situ reporter) PMID:15338614; (Nematoda Life Stage, in situ reporter) PMID:29293491
- lev-9: (Nematoda Life Stage, in situ reporter) PMID:15338614
- unc-53: (Nematoda Life Stage, in situ reporter) PMID:19168673
- daf-4: (Nematoda Life Stage, in situ reporter) PMID:9334330
- nab-1: (Nematoda Life Stage, in situ reporter) PMID:16049479
- apl-1: (Nematoda Life Stage, in situ reporter) PMID:18262516
- twf-2: (Nematoda Life Stage, in situ reporter) PMID:15338614
- C08B6.8: (Nematoda Life Stage, in situ reporter) PMID:15338614
- F41E7.9: (Nematoda Life Stage, in situ reporter) PMID:15338614
- tcl-2: (Nematoda Life Stage, in situ reporter) PMID:12679102
- che-13: (Nematoda Life Stage, in situ reporter) PMID:22683808
- srxa-3: (Nematoda Life Stage, in situ reporter) PMID:15338614
- aldo-1: (Nematoda Life Stage, in situ reporter) PMID:21611156; (Nematoda Life Stage, in situ reporter) PMID:15338614
- nra-4 (Nicotinic receptor-associated protein 4): (Nematoda Life Stage, in situ reporter) PMID:15338614
- fmi-1: (Nematoda Life Stage, in situ reporter) PMID:20876647
- zip-5 (BZIP domain-containing protein): (Nematoda Life Stage, in situ reporter) PMID:17244357
- rfl-1: (Nematoda Life Stage, in situ reporter) PMID:19528325
- fdx-2: (Nematoda Life Stage, in situ reporter) PMID:15338614
- max-2: (Nematoda Life Stage, in situ reporter) PMID:17050621
- glc-3: (Nematoda Life Stage, in situ reporter) PMID:25372608
- pptr-2: (Nematoda Life Stage, in situ reporter) PMID:15338614
- mec-12: (Nematoda Life Stage, in situ reporter) PMID:17612406; (Nematoda Life Stage, in situ reporter) PMID:15338614
- mec-10: (Nematoda Life Stage, in situ reporter) PMID:20512132
- crtc-1: (Nematoda Life Stage, in situ reporter) PMID:21331044
- arl-6: (Nematoda Life Stage, in situ reporter) PMID:15338614
- fat-3: (Nematoda Life Stage, in situ reporter) PMID:12618397
- spk-1: (Nematoda Life Stage, in situ reporter) PMID:15338614
- T04C9.1: (Nematoda Life Stage, in situ reporter) PMID:15338614
- tbcd-1: (Nematoda Life Stage, in situ reporter) PMID:15338614
- C05G5.1: (Nematoda Life Stage, in situ reporter) PMID:21611156; (Nematoda Life Stage, in situ reporter) PMID:17244357
- snt-2: (Nematoda Life Stage, in situ reporter) PMID:23583549
- gly-12: (Nematoda Life Stage, in situ reporter) PMID:15338614
- mir-48: (Nematoda Life Stage, in situ reporter) PMID:18981266
- clp-1: (Nematoda Life Stage, in situ reporter) PMID:15338614
- pat-2: (Nematoda Life Stage, in situ reporter) PMID:15338614
- rpia-1: (Nematoda Life Stage, in situ reporter) PMID:7581455
- mir-80: (Nematoda Life Stage, in situ reporter) PMID:24009527
- ins-7: (Nematoda Life Stage, in situ reporter) PMID:23539137; (Nematoda Life Stage, in situ reporter) PMID:11274053
- parg-2: (Nematoda Life Stage, in situ reporter) PMID:17188026
- mboa-6: (Nematoda Life Stage, in situ reporter) PMID:15338614
- rhr-1: (Nematoda Life Stage, in situ reporter) PMID:15338614
- dgtr-1: (Nematoda Life Stage, in situ reporter) PMID:15338614; (Nematoda Life Stage, in situ reporter) PMID:21611156
- cash-1: (Nematoda Life Stage, in situ reporter) PMID:15338614
- wdr-20: (Nematoda Life Stage, in situ reporter) PMID:24356955
- ZC13.1: (Nematoda Life Stage, in situ reporter) PMID:15338614
- casy-1: (Nematoda Life Stage, in situ reporter) PMID:29529030; (Nematoda Life Stage, in situ reporter) PMID:15338614
- unc-116: (Nematoda Life Stage, in situ reporter) PMID:15338614
- moe-3: (Nematoda Life Stage, in situ reporter) PMID:17244357
- hlh-13: (Nematoda Life Stage, in situ reporter) PMID:25340742
- lys-8: (Nematoda Life Stage, in situ reporter) PMID:17526726
- ceh-58: (Nematoda Life Stage, in situ reporter) PMID:17244357
- rpt-3: (Nematoda Life Stage, in situ reporter) PMID:15338614
- lep-2: (all stages Ce, in situ reporter) PMID:26811380
- xbx-3 (X-BoX promoter element regulated): (Nematoda Life Stage, in situ reporter) PMID:22683808
- rpl-28: (Nematoda Life Stage, in situ reporter) PMID:15338614
- repo-1: (Nematoda Life Stage, in situ reporter) PMID:15338614
- clh-2: (Nematoda Life Stage, in situ reporter) PMID:10567397; (Nematoda Life Stage, in situ reporter) PMID:11078724
- C35D10.12: (Nematoda Life Stage, in situ reporter) PMID:15338614
- orai-1: (Nematoda Life Stage, in situ reporter) PMID:15338614
- tes-1 (uncharacterized protein): (Nematoda Life Stage, in situ reporter) PMID:15338614
- grl-2: (Nematoda Life Stage, in situ reporter) PMID:15338614
- nmy-1: (Nematoda Life Stage, in situ reporter) PMID:15338614
- madd-2: (Nematoda Life Stage, in situ reporter) PMID:15338614
- Y43F4A.1: (Nematoda Life Stage, in situ reporter) PMID:15338614
- bbs-8 (Tetratricopeptide repeat protein 8): (Nematoda Life Stage, in situ reporter) PMID:15338614; (Nematoda Life Stage, in situ reporter) PMID:22683808
- cts-1: (Nematoda Life Stage, in situ reporter) PMID:15338614
- sre-31: (Nematoda Life Stage, in situ reporter) PMID:15338614
- epg-6: (Nematoda Life Stage, in situ reporter) PMID:15338614
- ZK1067.4: (Nematoda Life Stage, in situ reporter) PMID:15338614
- ser-3: (Nematoda Life Stage, in situ reporter) PMID:15338614; (Nematoda Life Stage, in situ reporter) PMID:17021164; 1 more
- rpl-7A: (Nematoda Life Stage, in situ reporter) PMID:15338614
- cdc-25.4: (Nematoda Life Stage, in situ reporter) PMID:27770028
- wdr-5.2 (WD repeat-containing protein wdr-5.2): (Nematoda Life Stage, in situ reporter) PMID:15338614
- C18F10.7: (Nematoda Life Stage, in situ reporter) PMID:15338614
- asna-1: (Nematoda Life Stage, in situ reporter) PMID:15338614
- zag-1: (Nematoda Life Stage, in situ reporter) PMID:12835395
- ccch-1: (Nematoda Life Stage, in situ reporter) PMID:21611156
- unc-62: (Nematoda Life Stage, in situ reporter) PMID:23586691
- daf-5: (Nematoda Life Stage, in situ reporter) PMID:14681186; (Nematoda Life Stage, in situ reporter) PMID:14992718
- R07G3.8: (Nematoda Life Stage, in situ reporter) PMID:17244357; (Nematoda Life Stage, in situ reporter) PMID:15338614
- nhr-4: (Nematoda Life Stage, in situ reporter) PMID:15338614
- srt-70 (Serpentine Receptor, class T): (Nematoda Life Stage, in situ reporter) PMID:15338614
- ptps-1: (Nematoda Life Stage, in situ reporter) PMID:24353061
- twk-7: (Nematoda Life Stage, in situ reporter) PMID:27535928
- sru-17: (Nematoda Life Stage, in situ reporter) PMID:15338614
- tom-1: (Nematoda Life Stage, in situ reporter) PMID:16103915
- pcyt-1: (Nematoda Life Stage, in situ reporter) PMID:15338614
- alp-1: (Nematoda Life Stage, in situ reporter) PMID:15338614
- glb-17: (Nematoda Life Stage, in situ reporter) PMID:18844991
- lin-4 (ncRNA): (Nematoda Life Stage, in situ reporter) PMID:18981266; (Nematoda Life Stage, in situ reporter) PMID:22692424
- fubl-1: (Nematoda Life Stage, in situ reporter) PMID:15338614
- zig-8: (Nematoda Life Stage, in situ reporter) PMID:15338614
- sra-36: (Nematoda Life Stage, in situ reporter) PMID:15338614
- dmd-9: (Nematoda Life Stage, in situ reporter) PMID:17244357
- madd-4: (Nematoda Life Stage, in situ reporter) PMID:15338614
- glb-32: (Nematoda Life Stage, in situ reporter) PMID:18844991
- dbl-1: (Nematoda Life Stage, in situ reporter) PMID:10021351
- ins-23: (dauer larva Ce, in situ reporter) PMID:29303423
- sre-22: (Nematoda Life Stage, in situ reporter) PMID:15338614; (Nematoda Life Stage, in situ reporter) PMID:29293491
- kin-4: (Nematoda Life Stage, in situ reporter) PMID:30773781
- mtch-1: (Nematoda Life Stage, in situ reporter) PMID:15338614
- aak-2: (Nematoda Life Stage, in situ reporter) PMID:15338614
- shc-1: (Nematoda Life Stage, in situ reporter) PMID:18832074; (Nematoda Life Stage, in situ reporter) PMID:15338614
- ceh-38: (Nematoda Life Stage, in situ reporter) PMID:17244357; (Nematoda Life Stage, in situ reporter) PMID:9661672
- ins-10: (Nematoda Life Stage, in situ reporter) PMID:23539137
- ham-3: (Nematoda Life Stage, in situ reporter) PMID:15338614
- syf-1: (Nematoda Life Stage, in situ reporter) PMID:15338614
- lin-40 (DIOX_N domain-containing protein;ELM2 domain-containing protein): (Nematoda Life Stage, in situ reporter) PMID:15338614
- acr-8 (AcetylCholine Receptor): (Nematoda Life Stage, in situ reporter) PMID:15990870
- T28C6.7: (Nematoda Life Stage, in situ reporter) PMID:15338614
- rheb-1: (all stages Ce, in situ reporter) PMID:29515755
- pha-4: (Nematoda Life Stage, in situ reporter) PMID:17476212; (Nematoda Life Stage, in situ reporter) PMID:21177963
- npr-17: (Nematoda Life Stage, in situ reporter) PMID:27194330
- ins-6: (Nematoda Life Stage, in situ reporter) PMID:11274053
- vig-1: (Nematoda Life Stage, in situ reporter) PMID:15338614
- arf-1: (Nematoda Life Stage, in situ reporter) PMID:15338614
- eif-1 (SUI1 domain-containing protein): (Nematoda Life Stage, in situ reporter) PMID:15338614
- anp-1: (Nematoda Life Stage, in situ reporter) PMID:15338614
- zyx-1: (Nematoda Life Stage, in situ reporter) PMID:37713439
- C23G10.10: (Nematoda Life Stage, in situ reporter) PMID:15338614
- unc-63: (Nematoda Life Stage, in situ reporter) PMID:16672334; (Nematoda Life Stage, in situ reporter) PMID:15338614
- vps-36: (Nematoda Life Stage, in situ reporter) PMID:15338614
- F38A5.2: (Nematoda Life Stage, in situ reporter) PMID:15338614
- ceh-74: (Nematoda Life Stage, in situ reporter) PMID:15338614; (Nematoda Life Stage, in situ reporter) PMID:17244357
- cln-3.2: (Nematoda Life Stage, in situ reporter) PMID:15338614
- ift-139: (Nematoda Life Stage, in situ reporter) PMID:22683808
- glb-10: (Nematoda Life Stage, in situ reporter) PMID:16049479; (Nematoda Life Stage, in situ reporter) PMID:18844991
- gsp-2: (Nematoda Life Stage, in situ reporter) PMID:15338614
- eat-4: (Nematoda Life Stage, in situ reporter) PMID:15338614
- rig-6: (Nematoda Life Stage, in situ reporter) PMID:23123963
- srd-15: (Nematoda Life Stage, in situ reporter) PMID:15338614
- cul-5: (Nematoda Life Stage, in situ reporter) PMID:15338614
- rbm-26: (Nematoda Life Stage, in situ reporter) PMID:15338614
- F35A5.8: (Nematoda Life Stage, in situ reporter) PMID:15338614
- mir-231: (Nematoda Life Stage, in situ reporter) PMID:18981266
- C01F1.6: (Nematoda Life Stage, in situ reporter) PMID:15338614
- daf-28: (Nematoda Life Stage, in situ reporter) PMID:27926939; (Nematoda Life Stage, in situ reporter) PMID:23539137
- F37H8.5: (Nematoda Life Stage, in situ reporter) PMID:21611156; (Nematoda Life Stage, in situ reporter) PMID:15338614
- gpx-6: (Nematoda Life Stage, in situ reporter) PMID:15338614
- arg-1: (Nematoda Life Stage, in situ reporter) PMID:24402584
- plrg-1: (Nematoda Life Stage, in situ reporter) PMID:15338614
- let-2: (Nematoda Life Stage, in situ reporter) PMID:15338614
- C01G6.4: (Nematoda Life Stage, in situ reporter) PMID:17612406
- bcat-1: (Nematoda Life Stage, in situ reporter) PMID:15338614; (Nematoda Life Stage, in situ reporter) PMID:21611156
- fath-1 (Fatty acid 2-hydroxylase): (Nematoda Life Stage, in situ reporter) PMID:15338614
- trx-4 (Thioredoxin): (Nematoda Life Stage, in situ reporter) PMID:15338614
- phac-1: (Nematoda Life Stage, in situ reporter) PMID:15338614
- xbx-9: (Nematoda Life Stage, in situ reporter) PMID:22683808
- nmy-2: (Nematoda Life Stage, in situ reporter) PMID:15338614
- ins-18 (INSulin related): (Nematoda Life Stage, in situ reporter) PMID:23539137; (Nematoda Life Stage, in situ reporter) PMID:22683638; 2 more
- srz-42: (Nematoda Life Stage, in situ reporter) PMID:15338614; (Nematoda Life Stage, in situ reporter) PMID:29293491
- lin-11: (Nematoda Life Stage, in situ reporter) PMID:12736204; (Nematoda Life Stage, in situ reporter) PMID:17244357
- hsb-1: (Nematoda Life Stage, in situ reporter) PMID:15338614
- lgc-46: (Nematoda Life Stage, in situ reporter) PMID:17612406; (Nematoda Life Stage, in situ reporter) PMID:28317880
- apb-1: (Nematoda Life Stage, in situ reporter) PMID:15338614
- ser-7: (Nematoda Life Stage, in situ reporter) PMID:17082916; (Nematoda Life Stage, in situ reporter) PMID:14568548
- K09A9.6: (Nematoda Life Stage, in situ reporter) PMID:17848203
- nefr-1 (Protein kinase domain-containing protein): (Nematoda Life Stage, in situ reporter) PMID:31622527
- str-90: (Nematoda Life Stage, in situ reporter) PMID:15338614
- asic-1: (Nematoda Life Stage, in situ reporter) PMID:19037257
- C32F10.8: (Nematoda Life Stage, in situ reporter) PMID:15338614
- mir-392: (Nematoda Life Stage, in situ reporter) PMID:18981266
- srab-20: (Nematoda Life Stage, in situ reporter) PMID:15338614
- vps-52: (Nematoda Life Stage, in situ reporter) PMID:15338614
- C54D10.10: (Nematoda Life Stage, in situ reporter) PMID:15338614
- fntb-1: (Nematoda Life Stage, in situ reporter) PMID:27300162
- rgs-2: (Nematoda Life Stage, in situ reporter) PMID:10950865
- F09G2.2 (Protein CNPPD1): (Nematoda Life Stage, in situ reporter) PMID:24098140
- ZC155.2: (Nematoda Life Stage, in situ reporter) PMID:18284693
- Y47G6A.7: (Nematoda Life Stage, in situ reporter) PMID:15338614
- gpa-10: (Nematoda Life Stage, in situ reporter) PMID:15338614
- mlp-1: (Nematoda Life Stage, in situ reporter) PMID:15338614; (Nematoda Life Stage, in situ reporter) PMID:21611156
- nhr-69 (Nuclear hormone receptor family member nhr-69): (Nematoda Life Stage, in situ reporter) PMID:22359515
- xbx-1: (Nematoda Life Stage, in situ reporter) PMID:17244357; (Nematoda Life Stage, in situ reporter) PMID:22683808
- enol-1: (Nematoda Life Stage, in situ reporter) PMID:15338614
- irk-1: (Nematoda Life Stage, in situ reporter) PMID:23152612; (Nematoda Life Stage, in situ reporter) PMID:22281198
- lgg-1: (Nematoda Life Stage, in situ reporter) PMID:21611156; (Nematoda Life Stage, in situ reporter) PMID:15338614
- mrp-6: (Nematoda Life Stage, in situ reporter) PMID:15338614
- cca-1: (Nematoda Life Stage, in situ reporter) PMID:28165324; (Nematoda Life Stage, in situ reporter) PMID:15914662; 1 more
- sel-9 (Suppressor/enhancer of lin-12 protein 9): (Nematoda Life Stage, in situ reporter) PMID:15338614
- jhdm-1: (Nematoda Life Stage, in situ reporter) PMID:15338614
- crml-1: (Nematoda Life Stage, in situ reporter) PMID:21611156
- rpt-4: (Nematoda Life Stage, in situ reporter) PMID:15338614
- dys-1: (Nematoda Life Stage, in situ reporter) PMID:15338614
- alg-1: (Nematoda Life Stage, in situ reporter) PMID:15338614; (Nematoda Life Stage, immunohistochemistry) PMID:22448270
- tyra-2: (Nematoda Life Stage, in situ reporter) PMID:14568548
- glb-4: (Nematoda Life Stage, in situ reporter) PMID:18844991
- sdha-1: (Nematoda Life Stage, in situ reporter) PMID:15338614
- dve-1: (Nematoda Life Stage, in situ reporter) PMID:15338614
- ppfr-1: (Nematoda Life Stage, in situ reporter) PMID:20226079
- mfb-1: (Nematoda Life Stage, in situ reporter) PMID:15507120
- F26A1.7: (Nematoda Life Stage, in situ reporter) PMID:15338614
- rpy-1: (Nematoda Life Stage, in situ reporter) PMID:15338614
- tax-6: (Nematoda Life Stage, immunohistochemistry) PMID:12221132; (Nematoda Life Stage, in situ reporter) PMID:12221132; 2 more
- pap-1: (Nematoda Life Stage, in situ reporter) PMID:15338614
- his-71: (Nematoda Life Stage, in situ reporter) PMID:15338614
- erfa-3: (Nematoda Life Stage, in situ reporter) PMID:15338614
- nhr-188: (Nematoda Life Stage, in situ reporter) PMID:17244357
- eif-2Bepsilon: (Nematoda Life Stage, in situ reporter) PMID:15338614
- dmd-5 (Doublesex- and mab-3-related transcription factor dmd-5): (Nematoda Life Stage, in situ reporter) PMID:17244357; (Nematoda Life Stage, in situ reporter) PMID:15338614
- sta-1: (Nematoda Life Stage, immunohistochemistry) PMID:16401427; (Nematoda Life Stage, in situ reporter) PMID:15338614
- mthf-1: (Nematoda Life Stage, in situ reporter) PMID:15338614
- clp-9: (Nematoda Life Stage, in situ reporter) PMID:15338614
- nonu-1: (Nematoda Life Stage, in situ reporter) PMID:15338614
- nhr-183: (Nematoda Life Stage, in situ reporter) PMID:17244357
- lin-13: (Nematoda Life Stage, in situ reporter) PMID:15338614
- ser-4: (Nematoda Life Stage, in situ reporter) PMID:23023001
- sti-1: (Nematoda Life Stage, in situ reporter) PMID:15338614
- cysl-1: (Nematoda Life Stage, in situ reporter) PMID:22405203
- oga-1: (Nematoda Life Stage, in situ reporter) PMID:15338614
- mir-86: (all stages Ce, in situ reporter) PMID:20226079
- ins-21: (Nematoda Life Stage, in situ reporter) PMID:11274053
- dnj-1: (Nematoda Life Stage, in situ reporter) PMID:27916661
- sto-4: (Nematoda Life Stage, in situ reporter) PMID:17612406
- odr-8: (Nematoda Life Stage, in situ reporter) PMID:15338614
- peli-1: (Nematoda Life Stage, in situ reporter) PMID:15338614
- skat-1: (Nematoda Life Stage, in situ reporter) PMID:24204312
- npr-6: (Nematoda Life Stage, in situ reporter) PMID:15338614
- acs-4: (adult Ce, in situ reporter) PMID:26121959; (larva Ce, in situ reporter) PMID:26121959
- pgp-9: (Nematoda Life Stage, in situ reporter) PMID:15338614
- ergi-2: (Nematoda Life Stage, in situ reporter) PMID:16480708
- F56B6.6: (Nematoda Life Stage, in situ reporter) PMID:16480708
- sym-4 (WD repeat-containing protein 44): (Nematoda Life Stage, in situ reporter) PMID:15338614
- adss-1 (Adenylosuccinate synthetase): (Nematoda Life Stage, in situ reporter) PMID:15338614
- prdx-2: (Nematoda Life Stage, in situ reporter) PMID:25640076; (Nematoda Life Stage, in situ reporter) PMID:15338614
- mir-2: (Nematoda Life Stage, in situ reporter) PMID:18981266
- wdr-5.1: (Nematoda Life Stage, in situ reporter) PMID:17967446
- fzo-1: (Nematoda Life Stage, in situ reporter) PMID:15338614
- panl-2 (PolyA-specific ribonuclease subunit panl-2): (Nematoda Life Stage, in situ reporter) PMID:15338614
- nhr-237: (Nematoda Life Stage, in situ reporter) PMID:17244357
- ZK829.7 (Enoyl reductase (ER) domain-containing protein): (Nematoda Life Stage, in situ reporter) PMID:15338614
- tsg-101: (Nematoda Life Stage, in situ reporter) PMID:15338614
- klp-20: (Nematoda Life Stage, in situ reporter) PMID:15338614; (L1 larva Ce, expression assay) PMID:36893881
- F08D12.7: (Nematoda Life Stage, in situ reporter) PMID:16480708
- rtfo-1: (Nematoda Life Stage, in situ reporter) PMID:15338614; (Nematoda Life Stage, in situ reporter) PMID:21611156
- cyd-1: (Nematoda Life Stage, in situ reporter) PMID:10518501
- daf-12: (Nematoda Life Stage, in situ reporter) PMID:10859169
- cyp-29A2: (Nematoda Life Stage, in situ reporter) PMID:15338614
- rabx-5: (Nematoda Life Stage, in situ reporter) PMID:32966783
- hosl-1: (Nematoda Life Stage, in situ reporter) PMID:15338614
- W05H12.1: (Nematoda Life Stage, in situ reporter) PMID:17244357
- cpna-2: (Nematoda Life Stage, in situ reporter) PMID:15338614
- ppk-3: (Nematoda Life Stage, in situ reporter) PMID:17612406; (Nematoda Life Stage, in situ reporter) PMID:16801682
- srr-10: (Nematoda Life Stage, in situ reporter) PMID:28108553; (Nematoda Life Stage, in situ reporter) PMID:29293491
- sre-52: (Nematoda Life Stage, in situ reporter) PMID:15338614
- ags-3: (Nematoda Life Stage, in situ reporter) PMID:21832186; (Nematoda Life Stage, in situ reporter) PMID:15338614
- C02F12.5: (Nematoda Life Stage, in situ reporter) PMID:15338614
- srab-8: (Nematoda Life Stage, in situ reporter) PMID:15338614
- cyk-4: (Nematoda Life Stage, in situ reporter) PMID:15338614
- atx-3 (Ataxin-3 homolog): (Nematoda Life Stage, in situ reporter) PMID:17234717
- mecr-1: (Nematoda Life Stage, in situ reporter) PMID:15338614
- sqst-1: (Nematoda Life Stage, in situ reporter) PMID:15338614
- alh-10: (Nematoda Life Stage, in situ reporter) PMID:15338614
- ggtb-1: (Nematoda Life Stage, in situ reporter) PMID:15338614
- dsh-1: (Nematoda Life Stage, in situ reporter) PMID:15338614
- tbb-1: (Nematoda Life Stage, expression assay) PMID:27654945
- lin-10: (Nematoda Life Stage, immunohistochemistry) PMID:10359617; (Nematoda Life Stage, in situ reporter) PMID:15338614
- srh-18: (Nematoda Life Stage, in situ reporter) PMID:15338614
- mxl-1: (Nematoda Life Stage, in situ reporter) PMID:9764821
- dmsr-1: (Nematoda Life Stage, in situ reporter) PMID:28094002
- fkb-6: (Nematoda Life Stage, in situ reporter) PMID:15338614
- mir-82: (all stages Ce, in situ reporter) PMID:20226079
- sre-30: (Nematoda Life Stage, in situ reporter) PMID:15338614
- php-3: (Nematoda Life Stage, in situ reporter) PMID:17244357
- rab-1: (Nematoda Life Stage, in situ reporter) PMID:15338614
- ced-4: (Nematoda Life Stage, in situ reporter) PMID:15338614
- glb-3: (Nematoda Life Stage, in situ reporter) PMID:36370505; (Nematoda Life Stage, in situ reporter) PMID:18844991
- lea-1: (Nematoda Life Stage, in situ reporter) PMID:16480708
- tsp-7: (Nematoda Life Stage, in situ reporter) PMID:17612406; (Nematoda Life Stage, in situ reporter) PMID:15780142
- glb-27: (Nematoda Life Stage, in situ reporter) PMID:18844991
- rab-6.2: (Nematoda Life Stage, in situ reporter) PMID:15338614
- pabp-2: (Nematoda Life Stage, in situ reporter) PMID:15338614
- nhr-258: (Nematoda Life Stage, in situ reporter) PMID:22683808
- ifa-4: (Nematoda Life Stage, expression assay) PMID:29945901; (Nematoda Life Stage, in situ reporter) PMID:14529618
- pos-1: (Nematoda Life Stage, in situ reporter) PMID:17244357
- sftb-2: (Nematoda Life Stage, in situ reporter) PMID:15338614
- gst-38: (Nematoda Life Stage, in situ reporter) PMID:15338614
- arl-3: (Nematoda Life Stage, in situ reporter) PMID:15576487
- C15C8.4 (Alpha-2-macroglobulin RAP C-terminal domain-containing protein): (Nematoda Life Stage, in situ reporter) PMID:24098140
- ntl-2.1: (Nematoda Life Stage, in situ reporter) PMID:15338614
- tag-52 (Putative protein tag-52): (Nematoda Life Stage, in situ reporter) PMID:15338614
- sul-3: (Nematoda Life Stage, in situ reporter) PMID:15338614
- ceh-88: (Nematoda Life Stage, in situ reporter) PMID:17244357; (Nematoda Life Stage, in situ reporter) PMID:15338614
- dyf-18: (Nematoda Life Stage, in situ reporter) PMID:15338614
- eel-1: (Nematoda Life Stage, in situ reporter) PMID:16049479; (Nematoda Life Stage, in situ reporter) PMID:28445732
- sto-1: (Nematoda Life Stage, in situ reporter) PMID:15338614
- glb-33: (Nematoda Life Stage, in situ reporter) PMID:25666609; (Nematoda Life Stage, in situ reporter) PMID:18844991
- egl-3: (Nematoda Life Stage, immunohistochemistry) PMID:11717360; (Nematoda Life Stage, in situ reporter) PMID:15338614
- plr-1: (Nematoda Life Stage, in situ reporter) PMID:24401370
- mir-71: (Nematoda Life Stage, in situ reporter) PMID:18981266
- aman-1: (Nematoda Life Stage, in situ reporter) PMID:15338614
- T10B11.6: (Nematoda Life Stage, in situ reporter) PMID:21611156; (Nematoda Life Stage, in situ reporter) PMID:15338614
- fkh-2: (Nematoda Life Stage, in situ reporter) PMID:17244357
- ift-20: (Nematoda Life Stage, in situ reporter) PMID:22683808
- bam-2: (Nematoda Life Stage, in situ reporter) PMID:14551437
- cal-2: (Nematoda Life Stage, in situ reporter) PMID:34549172
- wdr-23: (Nematoda Life Stage, in situ reporter) PMID:15338614
- srab-14: (Nematoda Life Stage, in situ reporter) PMID:15338614
- vamp-8: (Nematoda Life Stage, in situ reporter) PMID:15338614
- mks-6 (C2 domain-containing protein): (Nematoda Life Stage, in situ reporter) PMID:15338614
- ceh-63: (Nematoda Life Stage, in situ reporter) PMID:17244357
- nfki-1: (L1 larva Ce, expression assay) PMID:32999373
- rev-1: (Nematoda Life Stage, in situ reporter) PMID:16480708
- abch-1: (Nematoda Life Stage, in situ reporter) PMID:15338614
- plp-1 (Transcriptional activator plp-1): (Nematoda Life Stage, in situ reporter) PMID:15338614
- bcl-11: (Nematoda Life Stage, in situ reporter) PMID:23586691
- rund-1: (Nematoda Life Stage, in situ reporter) PMID:15338614
- sir-2.2: (Nematoda Life Stage, in situ reporter) PMID:15338614
- unc-44: (Nematoda Life Stage, in situ reporter) PMID:15338614
- hel-1: (Nematoda Life Stage, in situ reporter) PMID:15338614
- svh-5 (ETS domain-containing protein;Ets-domain protein): (Nematoda Life Stage, in situ reporter) PMID:15338614
- rab-30: (Nematoda Life Stage, in situ reporter) PMID:15338614
- dyf-13: (Nematoda Life Stage, in situ reporter) PMID:22683808
- flp-34: (Nematoda Life Stage, in situ reporter) PMID:32576621
- srt-20: (Nematoda Life Stage, in situ reporter) PMID:15338614
- pdp-1: (Nematoda Life Stage, in situ reporter) PMID:21533078
- wwp-1: (Nematoda Life Stage, in situ reporter) PMID:16049479; (Nematoda Life Stage, in situ reporter) PMID:15338614
- igcm-1: (Nematoda Life Stage, in situ reporter) PMID:15338614
- srh-15: (Nematoda Life Stage, in situ reporter) PMID:15338614
- ife-4: (Nematoda Life Stage, in situ reporter) PMID:15338614; (Nematoda Life Stage, in situ reporter) PMID:15601834
- mec-15: (Nematoda Life Stage, in situ reporter) PMID:23527112; (Nematoda Life Stage, in situ reporter) PMID:32467239

Structure: tail neuron
neuron with its cell body situated in the tail, posterior to rectum.
Identifier: WBbt:0006759
Parent terms: is a neuron; part of tail ganglion
Child terms with annotated genes: dorsal-rectal ganglion neuron (124); lumbar neuron (475)
